Disease: Meckel syndrome 4
Species: Mus musculus
Database: Alliance of Genome Resources disease annotations
Description: A Meckel syndrome that has material basis in an autosomal recessive mutation of the CEP290 gene on chromosome 12q21.32.
Identifier: DOID:0070118
Synonyms: Meckel-Gruber Syndrome, Type 4; Meckel syndrome type 4; MKS4
Parent terms: is a Meckel syndrome; is a polycystic kidney disease; is a polydactyly; is a Encephalocele
Evidence codes: IEA electronic annotation

Associated genes (1):
- Cep290 (centrosomal protein 290): implicated via orthology, IEA based on CEP290 (Hsa)
